Organism: Homo sapiens
Source: Harmonizome dataset GeneSigDB Published Gene Signatures
Set type: PubMedID
Association: gene-PubMedID associations by PubMedID of publication reporting gene signature
Measurement: association by data aggregation

Genes (19):
- COL1A2 (collagen type I alpha 2 chain)
- SERPING1 (serpin family G member 1)
- FN1 (fibronectin 1)
- PLTP (phospholipid transfer protein)
- CXCL13 (C-X-C motif chemokine ligand 13)
- CCL18 (C-C motif chemokine ligand 18)
- CLU (clusterin)
- CCN2 (cellular communication network factor 2)
- COL3A1 (collagen type III alpha 1 chain)
- C1S (complement C1s)
- LUM (lumican)
- CCL2 (C-C motif chemokine ligand 2)
- IGFBP7 (insulin like growth factor binding protein 7)
- UBD (ubiquitin like modifier D)
- APOE (apolipoprotein E)
- CD14 (CD14 molecule)
- COL1A1 (collagen type I alpha 1 chain)
- RARRES1 (retinoic acid receptor responder 1)
- APOC1 (apolipoprotein C1)

Gene set: 16373702-Table1a
Study: PMID:16373702
Link: http://genesigdb.org/genesigdb/signaturedetail.jsp?signatureId=16373702-Table1a
